Organism: Homo sapiens
Source: HumanCyc, ConsensusPathDB

Genes (16):
- DHRS4 (dehydrogenase/reductase 4)
- RDH10 (retinol dehydrogenase 10)
- RDH8 (retinol dehydrogenase 8)
- LRAT (lecithin retinol acyltransferase)
- RDH5 (retinol dehydrogenase 5)
- RDH11 (retinol dehydrogenase 11)
- RBP1 (retinol binding protein 1)
- RLBP1 (retinaldehyde binding protein 1)
- DHRS9 (dehydrogenase/reductase 9)
- RBP3 (retinol binding protein 3)
- RDH12 (retinol dehydrogenase 12)
- RBP5 (retinol binding protein 5)
- RBP2 (retinol binding protein 2)
- RPE65 (retinoid isomerohydrolase RPE65)
- DHRS3 (dehydrogenase/reductase 3)
- RBP4 (retinol binding protein 4)

Pathway: the visual cycle I (vertebrates)
